Transcription factor: PRDM14 (PR/SET domain 14)
Species: Homo sapiens
Database: ChEA3, ARCHS4 co-expression library
Content: the 300 genes whose expression follows the factor's most closely across public RNA-seq samples

Co-expressed genes (300):
DNMT3B, TRIM71, VRTN, LIN28A, PHC1, ZFP42, APELA, ABHD12B, ZSCAN10, C13orf42, HHLA1, LRRK1, SEPHS1, CNMD, PODXL, TERF1, CYP2S1, GPC4, NANOG, CLDN6, USP44, L1TD1, CRIPTO, CECR2, DPPA4,
POU5F1, AASS, SEMA6A, TENT5B, SLC7A3, JARID2, SALL4, FZD7, SALL2, EPHA1, RBPMS2, VASH2, SINHCAF, USP9X, SLC16A1, UGP2, CD24, ZIC3, IGF2BP3, TCF7L1, PHC1P1, NASP, IGF2BP1, FGF4, LRRN1,
SNRPN, HES3, POLR3G, ARID3B, NLGN4X, GPR176, PSIP1, MSH2, RCC2, RPL39L, JADE1, NLN, HMGB3, FOXD3, ANKRD18CP, PAICS, BEND3, LIN28B, ZNF589, CLN8, NR6A1, FGFR1, MTA3, HELLS, WDHD1,
TEAD2, LOC102724560, NANOGP8, MSH6, USP28, NPM1, RRAS2, RCOR2, UTF1, GLB1L3, G3BP1, KNOP1, MDN1, HSP90AB1, TRIML2, SYT6, FRAS1, ZIC5, GULP1, CRIPTO3, ROR1, NLRP2, ANOS1, ZNF532, FBN3,
SET, GLDC, AKIRIN1, SMARCC1, ZNF649, DPPA2, HLA-DPB2, XRCC5, TET1, QSER1, ACVR2B, GABRB3, ESRP1, ZIC2, GINS1, SMPDL3B, NLRP7, MAD2L2, PAWR, KLRG2, LDHB, GJA1, GJC1, HNRNPA1, FOXI3,
ADAMTS19, ATXN3, DNMT3A, MRS2, PARP1, LARGE2, VSIG10, HMGA1, FAM124A, UNG, HSPD1, CACHD1, GCNT2, CGNL1, CXADR, IPO5, IDH1, ADD2, CDC25A, KLHDC7A, CEBPZ, SSB, PSAT1, G3BP2, HESX1,
USO1, BUB1B, NKX1-2, LARP7, SKIL, F11R, MYH10, NUCLEOLIN, SFRP1, WWC2, ZNF732, BUB1, TRIM24, BEND4, GET1P1, PIF1, EPHX3, RND2, LARS1, CBX2, MAGEB17, PFAS, ZNF121, GLI2, PPM1B,
MCM3, B3GNT7, ZNF850, ALDH7A1, SUPT16H, CHEK1, ZNF826P, ZNF281, CHEK2, CHST4, PHGDH, TUNAR, AK4, LRAT, AP1S2, DNA2, PPAT, LAPTM4B, ENAH, LSM12, SOX2, BMPR1A, FOXH1, ADH5, PPP1R9B,
BCAT1, ZNF90, SIRT1, RAN, PDHB, CDCA7L, RASL11B, ZNF738, SOX13, EIF4E, FBRS, TPTEP1, HSD17B4, ERVMER34-1, GRID2, ORC1, HDAC2, NUDT15, PCDH1, KDM1A, CA14, SKA3, SUMO1, SERBP1, CHD3,
KDM2B, BNIP3P17, SALL1, CDC6, RAB15, CTPS2, LRP10, ELOVL6, FLVCR1, HNRNPA2B1, SDF4, TLE5, PMM2, COL26A1, ADGRL2, CBS, EHBP1L1, ZNF93, KLHL23, AGPAT3, MCM5, CHAF1A, NAP1L1, DFFA, SMS,
HIP1, TARS1, SALL3, APEX1, MTF2, GRINA, NODAL, NAA15, DHX33, MLLT6, RAB5C, CHPF2, NOP56P3, ABRACL, PDPN, MIS18A, ZNF729, DLGAP5, PTMA, TIMCC, MAD2L1, TRIM6, SUN2, CCNC, WNK3,
GFPT2, BPTF, PCYT1B, ARMCX2, MRPL42, TGIF1, ELF4, AIF1L, PHC2, UGT3A2, ANXA11, FAM120A, KDM5B, ZIK1, TLN1, HNRNPC, ZNF208, MED14, AKT1, CSE1L, ACOXL, CAPN2, SFRP2, ZNF486, NSD1
